negative regulation of dephosphorylation
Bos taurus, Gene Ontology annotations

Any process the stops, prevents, or reduces the frequency, rate or extent of removal of phosphate groups from a molecule.

Identifier: GO:0035305
Synonyms: down regulation of dephosphorylation; down-regulation of dephosphorylation; downregulation of dephosphorylation
Parent terms: is a regulation of dephosphorylation; is a negative regulation of phosphate metabolic process
Regulates: negatively regulates dephosphorylation
Child terms with annotated genes: negative regulation of phosphatase activity (2)
Aspect: biological process
Evidence codes: IEA electronic annotation

Genes annotated directly (1):
- INPP5K (inositol polyphosphate-5-phosphatase K): involved in, IEA

Further genes annotated to more specific terms (2):
URI1, CHP1
